Organism: Homo sapiens
Source: Harmonizome dataset TargetScan Predicted Nonconserved microRNA Targets
Set type: microRNA
Association: target gene-microRNA associations predicted using nonconserved miRNA seed sequences
Measurement: association by computational motif search

Genes (379):
ACSM3, SALL4, AHI1, SFT2D3, CRYBA1, MSH5, SCNN1B, RP1, MAP4K3, AKAP6, CDCP2, TMPRSS15, PRXL2A, IGFBP1, ZNF124, DHPS, TMEM65, CHORDC1, AKAP5, MORC1, ZCCHC10, GHSR, FBXO40, NRCAM, SAV1,
WDPCP, ESCO2, SYDE2, MUC21, ZNF257, AMZ2, IGFL4, PRRC1, DKK1, TP53BP2, RSL24D1, TFRC, UACA, RANBP2, NDUFC2-KCTD14, LRRC28, DSC1, DISC1, RHOBTB3, SFRP4, HUNK, CDC5L, BATF3, TRIM10, RELL1,
CYLC2, PI4K2B, MIOS, ACSL4, TRIOBP, LYN, CASD1, DLL3, SIKE1, DNMBP, FBXO34, DEPDC5, ENDOU, RAD51AP1, ESM1, THTPA, PPM1B, ZNF45, TCHP, EYS, ELOVL6, ANKRD12, TMEM42, RRM1, TMPRSS11E,
PRPF38A, HARS2, GALNT11, KBTBD4, CCDC179, FLG2, NUDT4, PDZK1, PRDM15, FAM131B, INTS14, PBDC1, OGA, ZNF136, RIOX2, ODF2, CREG2, GPX6, PTPN21, ANKRD28, TPD52L3, TRPA1, ADAM17, CCNL1, CYP51A1,
ACTC1, ZNF112, CCER1, RNF41, SEMA6A, NUAK2, IPO9, CLEC3A, GINS2, PUM2, LPGAT1, MRC1, LARP4B, CABLES2, NAT10, NLRX1, TBR1, TACR3, GRWD1, WFDC12, ATF3, AP3M2, ZIC1, POLR3H, PPP2R3A,
CD2BP2, PEX12, CPSF2, TMEM53, SMAD5, GIPC3, SLC25A33, TGOLN2, RB1CC1, CD302, RNF111, CPPED1, MSANTD4, COX20, PEF1, AARSD1, FBXL2, RABGAP1, PAICS, GOLPH3, LY75-CD302, MYO5A, PRX, SYT1, JUP,
ABHD12, CXCL11, ADAM9, ETV6, PPP4R3B, PRKDC, UBE2I, CFLAR, TNFAIP3, GRM6, RPL27A, TNFSF15, ATP11A, SLC39A6, TRAF6, ZNF507, LHFPL5, CNTNAP1, FAM114A2, CKAP5, KIF4B, RPS20, NFKBIZ, LCP1, NXPE3,
ZNF367, CD9, SEMA3G, IFRD1, EVA1A, BLVRB, MTHFS, EPB41L5, FUT1, ZNF546, WDFY1, PHKA1, ZNF823, WDR73, CEBPA, CD2AP, PAK2, ECHDC1, RALGAPA1, ZNF519, SF3B3, NCOA2, C5orf63, CD72, PPP1R9A,
ZNF566, DOCK5, CEP44, ZNF512, EIF2AK1, FBXO43, AFG1L, ATP2A2, ACACA, NME9, ST20-MTHFS, ELP4, REXO1, ASPHD2, COL3A1, APOA2, POLR2J, MCF2L, ZNF716, CALN1, AIPL1, NAA20, LMNA, TAS2R50, C6orf136,
ODAPH, PHOX2B, SNX15, FAM174B, CIRSR, NOX5, APBA2, SLC25A30, COXFA4, NCEH1, RTL4, ZBED2, IP6K2, TTC31, RABIF, ALKBH8, DDHD2, MSR1, MMGT1, STARD7, ELL2, PRRG1, HNRNPDL, PGM3, M6PR,
CCT5, CDH8, PLAAT5, CHAT, ZSCAN25, TLR2, PDZD4, RPS23, MANEA, GGA3, FLI1, EEF1E1, CNTLN, MANEAL, ITGB1BP1, SCAF11, CYP2C18, CCDC144NL, ZFP64, FAM124A, INA, UBE2K, NOS3, ZNF331, SLC39A9,
TBX5, HMX1, RASGRP3, TMPPE, ELMO1, PHF14, MYL1, SHISA9, XDH, FSAF1, CDYL, DCTPP1, MAL2, CNNM3, RSAD2, KRT32, BAIAP3, DNM3, CLK4, GLO1, BACH1, ZNF22, F13A1, BTBD7, GFRA2,
DPP6, NF1, SLC16A1, RAB3IP, GBP6, SCN1A, SHE, RAB23, XKR8, PBOV1, HACD4, PPP1R3G, MXD1, WDR64, ELAC1, PGPEP1L, COL4A6, C7orf33, DBNDD2, SLC25A6, BMPR1A, NCOA1, SORBS2, IL18RAP, POU2F3,
CAPN6, CD24, ZNF609, FCRL1, NLGN4Y, NLGN4X, SIRPG, HHLA1, NRXN3, LAMC2, TESMIN, NUDT21, ZNF169, EFS, TERF2IP, EFNB2, E2F7, ANK2, EPPIN, NRXN2, NCBP3, MYO3B, NFS1, HIPK3, GAD2,
KCNRG, TNFSF10, SUV39H2, NPY2R, HAUS6, OXCT2, PLN, PAX7, DCUN1D2, CYTIP, MMP1, EFHC2, ASCL1, SLC19A4P, NEK5, CD44, RAI14, ZNF678, WDFY3, CTBS, TANC2, DISP2, ABCC9, RBM27, NYAP2,
ASF1A, RIPPLY1, TYW2, RBM41

Gene set: hsa-miR-520c-5p
Link: http://www.targetscan.org/cgi-bin/targetscan/vert_70/targetscan.cgi?mirg=hsa-miR-520c-5p
